cone photoreceptor disc membrane
Mus musculus, Gene Ontology annotations

Stack of disc membranes located inside a cone photoreceptor outer segment, and containing densely packed molecules of opsin photoreceptor proteins that traverse the lipid bilayer. Cone disc membranes arise as evaginations of the ciliary membrane during the development of the cone outer segment and remain contiguous with the ciliary membrane.

Identifier: GO:0120201
Parent terms: is a ciliary membrane; is a photoreceptor disc membrane
Aspect: cellular component
Evidence codes: IC inferred by curator; IDA direct assay; IEA electronic annotation; ISO sequence orthology

Genes annotated directly (5):
- Gnat2 (G protein subunit alpha transducin 2): is active in, IEA; ISO
- Opn1mw (opsin 1 (cone pigments), medium-wave-sensitive (color blindness, deutan)): located in, IC PMID:11055434
- Opn1sw (opsin 1 (cone pigments), short-wave-sensitive (color blindness, tritan)): located in, IC PMID:11055434
- Pde6c (phosphodiesterase 6C, cGMP specific, cone, alpha prime): located in, IDA PMID:37384398
- Pde6h (phosphodiesterase 6H, cGMP-specific, cone, gamma): located in, IDA PMID:37384398
